Organism: Mus musculus
Source: Gene Ontology annotations
Aspect: biological process
Evidence codes: IDA direct assay; IEA electronic annotation; IMP mutant phenotype; ISO sequence orthology

Genes annotated directly (5):
- Ahr (aryl-hydrocarbon receptor): involved in, ISO
- Atp1a2 (ATPase, Na+/K+ transporting, alpha 2 polypeptide): involved in, ISO; IEA
- Cbarp (calcium channel, voltage-dependent, beta subunit associated regulatory protein): involved in, IMP PMID:24751537
- Ptger3 (prostaglandin E receptor 3 (subtype EP3)): involved in, ISO
- Zfas1 (zinc finger, NFX1-type containing 1, antisense RNA 1): acts upstream of or within, IDA (has input Atp2a2) PMID:29475982; IMP (has input Atp2a2) PMID:29475982; IMP (has input Atp2a2) PMID:31819041

Further genes annotated to more specific terms (47):
- Akt1 (Akt serine/threonine kinase 1)
- Arln (allregulin)
- Bcl2 (B cell leukemia/lymphoma 2)
- Bin1 (bridging integrator 1)
- Cabp1 (calcium binding protein 1)
- Cacna1f (calcium channel, voltage-dependent, alpha 1F subunit)
- Cacnb3 (calcium channel, voltage-dependent, beta 3 subunit)
- Calca (calcitonin/calcitonin-related polypeptide, alpha)
- Calm1 (calmodulin 1)
- Calm2 (calmodulin 2)
- Calm3 (calmodulin 3)
- Cav1 (caveolin 1, caveolae protein)
- Dysf (dysferlin)
- Epo (erythropoietin)
- Erln (endoregulin)
- Fbxo11 (F-box protein 11)
- Fcrl5 (Fc receptor-like 5)
- Fkbp1b (FK506 binding protein 1b)
- Fmr1 (fragile X messenger ribonucleoprotein 1)
- Gpr35 (G protein-coupled receptor 35)
- Gsto1 (glutathione S-transferase omega 1)
- Map3k7 (mitogen-activated protein kinase kinase kinase 7)
- Mcub
- Mrln (myoregulin)
- Ntsr1 (neurotensin receptor 1)
- Oprl1 (opioid receptor-like 1)
- Pkd2 (polycystin 2, transient receptor potential cation channel)
- Pln (phospholamban)
- Ppp3ca (protein phosphatase 3, catalytic subunit, alpha isoform)
- Ppp3cb (protein phosphatase 3, catalytic subunit, beta isoform)
- Ppp3cc (protein phosphatase 3, catalytic subunit, gamma isoform)
- Ppp3r1 (protein phosphatase 3, regulatory subunit B, alpha isoform (calcineurin B, type I))
- Ppp3r2 (protein phosphatase 3, regulatory subunit B, alpha isoform (calcineurin B, type II))
- Prkce (protein kinase C, epsilon)
- Rem1 (rad and gem related GTP binding protein 1)
- Sestd1 (SEC14 and spectrin domains 1)
- Sln (sarcolipin)
- Tgfb1 (transforming growth factor, beta 1)
- Tgfb2 (transforming growth factor, beta 2)
- Tlr9 (toll-like receptor 9)
- Tmbim6 (transmembrane BAX inhibitor motif containing 6)
- Trdn (triadin)
- Ubqln1 (ubiquilin 1)
- Ubr3 (ubiquitin protein ligase E3 component n-recognin 3)
- Ucp2 (uncoupling protein 2 (mitochondrial, proton carrier))
- Vdac1 (voltage-dependent anion channel 1)
- Ywhae (tyrosine 3-monooxygenase/tryptophan 5-monooxygenase activation protein, epsilon polypeptide)

GO term: negative regulation of calcium ion transmembrane transport
Any process that stops, prevents or reduces the frequency, rate or extent of calcium ion transmembrane transport.
Identifier: GO:1903170
Synonyms: down regulation of calcium ion membrane transport; down regulation of calcium ion transmembrane transport; down regulation of transmembrane calcium transport; down-regulation of calcium ion membrane transport; down-regulation of calcium ion transmembrane transport; down-regulation of transmembrane calcium transport
Parent terms: is a negative regulation of calcium ion transport; is a regulation of calcium ion transmembrane transport; is a negative regulation of cation transmembrane transport
Regulates: negatively regulates calcium ion transmembrane transport
Child terms with annotated genes: negative regulation of calcium ion transport into cytosol (4); negative regulation of release of sequestered calcium ion into cytosol (11); negative regulation of calcium import into the mitochondrion (4); negative regulation of calcium ion transmembrane transporter activity (21); negative regulation of calcium ion transmembrane transport via high voltage-gated calcium channel (5); negative regulation of calcium ion export across plasma membrane (2); negative regulation of calcium ion import across plasma membrane (6)
